# GOBP_GLOMERULAR_MESANGIAL_CELL_PROLIFERATION

Organism: Mus musculus
Source: MSigDB 2026.2.Mm, GO biological process

glomerular mesangial cell proliferation

Members (14):
Cflar, C3ar1, Pdgfb, Bmp7, Itgb3, Bmp4, C3, Pdgfd, Serpinb7, Il6ra, Pdgfrb, Egr1, Ifng, Wt1

Exact source: GO:0072110
